# SLIK (SAGA-like) complex

Organism: Saccharomyces cerevisiae S288C
Source: Gene Ontology annotations
Aspect: cellular component
Evidence codes: IDA direct assay; IEA electronic annotation; IPI physical interaction

A SAGA-type histone acetyltransferase complex that contains a smaller form of Spt7 (lacking the SPT8 binding region) than the fungal SAGA complex, and consequently lacks Spt8. The complex is involved in the yeast retrograde response pathway, which is important for gene expression changes during mitochondrial dysfunction.

Genes annotated directly (19):
- TAF5 (chromatin modification protein): part of, IDA PMID:12446794; IPI PMID:33864814
- CHD1 (chromatin-remodeling ATPase CHD1): part of, IDA PMID:15647753; IPI PMID:33864814
- SPT7 (SAGA histone acetyltransferase complex subunit SPT7): part of, IDA PMID:12446794; IPI PMID:33864814; IEA
- SGF29 (Sgf29p): part of, IPI PMID:33864814
- HFI1 (Hfi1p): part of, IDA PMID:12446794; IPI PMID:33864814
- ADA2 (chromatin-binding transcription regulator ADA2): part of, IDA PMID:12446794; IPI PMID:33864814
- SPT3 (transcriptional regulator SPT3): part of, IDA PMID:12446794; IPI PMID:33864814
- TAF12 (Taf12p): part of, IDA PMID:12446794; IPI PMID:33864814
- SGF73 (deubiquitination module subunit SGF73): part of, IPI with TAF12 PMID:15932941; IPI with ADA2 PMID:15932941; IPI PMID:33864814
- SPT20 (Spt20p): part of, IDA PMID:12446794; IPI PMID:33864814
- TAF9 (chromatin modification protein): part of, IDA PMID:12446794; IPI PMID:33864814
- TRA1 (histone acetyltransferase TRA1): part of, IDA PMID:12446794; IPI PMID:33864814
- SUS1 (Sus1p): part of, IPI PMID:33864814
- UBP8 (ubiquitin-specific protease UBP8): part of, IDA PMID:14563679; IPI PMID:33864814
- SGF11 (SAGA histone acetyltransferase complex subunit SGF11): part of, IPI PMID:33864814
- NGG1 (histone acetyltransferase NGG1): part of, IDA PMID:12446794; IPI PMID:33864814
- TAF10 (Taf10p): part of, IDA PMID:12446794; IPI PMID:33864814
- GCN5 (histone acetyltransferase GCN5): part of, IDA PMID:12446794; IPI PMID:33864814
- TAF6 (TATA-binding protein-associated factor TAF6): part of, IDA PMID:12446794; IPI PMID:33864814; IEA

Identifier: GO:0046695
Synonyms: SAGA (alt) complex; SALSA complex; SLIK/SALSA complex
Parent terms: is a SAGA-type complex
